Organism: Homo sapiens
Source: Harmonizome dataset Pathway Commons Protein-Protein Interactions
Set type: interacting protein
Association: protein-protein associations from low-throughput or high-throughput protein-protein interaction data
Measurement: association by data aggregation

Genes (4):
APP LIG3 POLB XRCC1

Set: NEIL1
nei endonuclease VIII-like 1 (E. coli). This gene is a member of the Nei endonuclease VIII-like gene family which encodes DNA glycosylases. The encoded enzyme participates in the DNA repair pathway by initiating base excision repair by removing damaged bases, primarily oxidized pyrimidines. Multiple transcript variants encoding different isoforms have been found for this gene. [provided by RefSeq, Feb 2012] (NCBI Entrez Gene Database, 79661)
Link: http://www.ncbi.nlm.nih.gov/gene/79661
